delta DNA polymerase complex
Bos taurus, Gene Ontology annotations

A multimeric DNA polymerase enzyme complex which differs in composition amongst species; in humans it is a heterotetramer of four subunits of approximately 125, 50, 68 and 12kDa, while in S. cerevisiae, it has three different subunits which form a heterotrimer, and the active enzyme is a dimer of this heterotrimer. Functions in DNA replication, mismatch repair and excision repair.

Identifier: GO:0043625
Synonyms: delta-DNA polymerase complex
Parent terms: is a DNA polymerase complex; is a nuclear protein-containing complex; part of nuclear replisome
Aspect: cellular component
Evidence codes: IBA biological aspect of ancestor; IDA direct assay; IEA electronic annotation

Genes annotated directly (4):
- POLD1 (DNA polymerase delta 1, catalytic subunit): part of, IDA PMID:10751307; IBA; IEA
- POLD2 (DNA polymerase delta 2, accessory subunit): part of, IDA PMID:10751307; IBA; IEA
- POLD3 (DNA polymerase delta 3, accessory subunit): part of, IDA PMID:10751307; IEA; IBA
- POLD4 (DNA polymerase delta 4, accessory subunit): part of, IDA PMID:10751307; IBA
